GO term: N-terminal peptidyl-serine dimethylation
Species: Bos taurus
Database: Gene Ontology annotations
Description: The dimethylation of the N-terminal serine of proteins to form the derivative N,N-dimethylserine.
Identifier: GO:0035572
Parent terms: is a N-terminal protein amino acid modification
Aspect: biological process
Evidence codes: ISS sequence or structural similarity

Genes annotated directly (1):
- NTMT1 (N-terminal Xaa-Pro-Lys N-methyltransferase 1): involved in, ISS
